PMC8017594-LSA-2019-00332 Table S1 Table 12.Xls-19P13 Overlap Rifatbegovic2018-DCX-KD CHR19p13 AR
Homo sapiens, Enrichr library Rummagene transcription factors

Study: PMC8017594
Set type: gene sets mined from supplementary tables of open-access papers
Resource: https://rummagene.com/

Genes (143):
DOCK6, OAZ1, SGTA, ZNF653, SLC27A1, DNAJB1, GTPBP3, SYCE2, CC2D1A, KEAP1, DDA1, TECR, GAMT, PTPRS, CARM1, CALR, SAFB2, GTF2F1, QTRT1, ZNF679, MVB12A, SH3GL1, EEF2, ISYNA1, ZNF486,
DNASE2, TMEM38A, CNN2, DNMT1, EIF3G, CACTIN, UPF1, NR2F6, RANBP3, SUGP2, CDC37, CCDC124, IER2, MLLT1, CHERP, NCLN, BABAM1, UQCR11, TMED1, SLC44A2, YJU2B, SLC25A42, BRME1, RPS15, PLIN5,
AP1M1, RPS28, MBD3, SAMD1, POLR2E, UBA52, SCAMP4, BTBD2, ELAVL1, AKAP8, STK11, DUS3L, FARSA, PKN1, RNASEH2A, ARID3A, CHAF1A, ARMC6, PIAS4, BSG, HOOK2, TIMM44, SF3A2, ZNF557, DHPS,
LDLR, CSNK1G2, UBL5, GCDH, ATCAY, ZSWIM4, ECSIT, MKNK2, LONP1, SIN3B, HMG20B, GADD45GIP1, WDR18, GNA11, TMEM161A, SPPL2B, RAVER1, FKBP8, DAZAP1, CDC34, PGPEP1, NACC1, ZNF722, KRI1, SPC24,
AP3D1, XAB2, PLIN3, ABHD17A, MAU2, USE1, ZNF735, TIPE1, ZNF846, DOT1L, DPP9, MAST1, TMEM259, PRKCSH, MAP2K7, COLGALT1, FZR1, ZNF506, ATG4D, HACL2, UBXN6, HAUS8, MAP2K2, ZNF558, CLPP,
LPAR2, KCNN1, ASF1B, PSPN, RAD23A, RPL18A, DDX39A, FSD1, SYDE1, TYK2, MYO9B, ZNF791, NFIC, MFSD12, AKAP8L, ARHGEF18, LMNB2, PTBP1
